Organism: Gallus gallus
Source: Gene Ontology annotations
Aspect: biological process
Evidence codes: ISS sequence or structural similarity

Genes annotated directly (2):
- LOX (lysyl oxidase): involved in, ISS
- LOXL2 (lysyl oxidase like 2): involved in, ISS

GO term: peptidyl-lysine oxidation
The oxidation of the terminal amino-methylene groups of peptidyl-L-lysine or peptidyl-5-hydroxy-L-lysine to aldehyde groups to form allysine or hydroxyallysine residues, respectively; these are intermediates in the formation of covalent cross-links between adjacent polypeptide chains in proteins such as collagens.
Identifier: GO:0018057
Parent terms: is a protein oxidation; is a peptidyl-lysine modification
